# cellular response to pH

Organism: Homo sapiens
Source: Harmonizome dataset GO Biological Process Annotations 2023
Set type: biological process
Association: gene-biological process associations from curated gene annotations
Measurement: association by literature curation

Any process that results in a change in state or activity of a cell (in terms of movement, secretion, enzyme production, gene expression, etc.) as a result of a pH stimulus. pH is a measure of the acidity or basicity of an aqueous solution. (Gene Ontology, GO_0071467)

Genes (21):
- AQP10 (aquaporin 10)
- ASIC1 (acid sensing ion channel subunit 1)
- CHP1 (calcineurin like EF-hand protein 1)
- GPLD1 (glycosylphosphatidylinositol specific phospholipase D1)
- GPR68 (G protein-coupled receptor 68)
- HVCN1 (hydrogen voltage gated channel 1)
- HYAL1 (hyaluronidase 1)
- INSRR (insulin receptor related receptor)
- KCNK18 (potassium two pore domain channel subfamily K member 18)
- KCNK4 (potassium two pore domain channel subfamily K member 4)
- MCOLN1 (mucolipin TRP cation channel 1)
- PKD1L3 (polycystin 1 like 3, transient receptor potential channel interacting)
- PKD2L1 (polycystin 2 like 1, transient receptor potential cation channel)
- RAB11B (RAB11B, member RAS oncogene family)
- RAB11FIP5 (RAB11 family interacting protein 5)
- SCNN1A (sodium channel epithelial 1 subunit alpha)
- SCNN1B (sodium channel epithelial 1 subunit beta)
- SCNN1D (sodium channel epithelial 1 subunit delta)
- SCNN1G (sodium channel epithelial 1 subunit gamma)
- SLC9A1 (solute carrier family 9 member A1)
- TRPV1 (transient receptor potential cation channel subfamily V member 1)

Link: http://amigo.geneontology.org/amigo/term/GO_0071467
